GO term: neutrophil mediated immunity
Species: Mus musculus
Database: Gene Ontology annotations
Description: Any process involved in the carrying out of an immune response by a neutrophil.
Identifier: GO:0002446
Parent terms: is a myeloid leukocyte mediated immunity
Child terms with annotated genes: neutrophil degranulation (6); neutrophil mediated cytotoxicity (15)
Aspect: biological process
Evidence codes: IDA direct assay; IEA electronic annotation; IMP mutant phenotype; ISO sequence orthology; ISS sequence or structural similarity

Genes annotated directly (10):
- Ace (angiotensin I converting enzyme): acts upstream of or within, IMP PMID:17082641
- Card9 (caspase recruitment domain family, member 9): involved in, IMP PMID:25621893; IMP PMID:26679537; IEA; ISO
- Cd300lb (CD300 molecule like family member B): acts upstream of or within, IMP PMID:20566714
- Irak4 (interleukin-1 receptor-associated kinase 4): involved in, ISS; IEA; ISO
- Jagn1 (jagunal vesicle mediated transporter 1): involved in, IMP PMID:25129145
- Kmt2e (lysine (K)-specific methyltransferase 2E): involved in, IMP PMID:18854576
- Lyst (lysosomal trafficking regulator): acts upstream of or within, IMP PMID:7988496
- Myo1f (myosin IF): acts upstream of or within, IMP PMID:17023661
- Slc11a1 (solute carrier family 11 (proton-coupled divalent metal ion transporters), member 1): involved in, IDA PMID:38374245
- Wdr1 (WD repeat domain 1): involved in, IMP PMID:17515402

Further genes annotated to more specific terms (20):
Anxa3, Arg1, Ctsg, Cxcl1, Dao, Elane, F2, Mpo, Myd88, Ncf1, Nlrp6, Pcyox1l, Scnn1b, Stx11, Stxbp2, Stxbp3, Trem1, Trem3, Tusc2, Vamp7
